Transcription factor: ANHX (anomalous homeobox)
Species: Homo sapiens
Database: ChEA3, GTEx co-expression library
Content: the 300 genes whose expression follows the factor's most closely across GTEx samples

Co-expressed genes (300):
ACTL8, MAGEA4, PASD1, PRAME, MAGEB2, MAGEC2, MAGEC1, SSX3, ESX1, RBMXL3, DMRT1, TSPYL6, DCAF4L1, TOPAZ1, MAGEA3, MEIOSIN, TFDP3, SMC1B, ZCWPW1, DCAF4L2, FMR1NB, DMRTC2, CTCFL, MEIOB, MAGEA1,
TEX101, DPEP3, ASZ1, LUZP4, DAZL, MAGEB6, TRIM71, SYCP3, PAGE1, PRDM9, MAGEA6, SYCP1, RNF17, LINC01019, TAF7L, CCDC172, C19orf84, TKTL1, ZNF541, STK31, MAJIN, PPP4R3C, TRIM60, STAG3, PIWIL2,
SPO11, CHEK2P2, PRR23A, C5orf47, MOV10L1, TERB1, FKBP6, TDRD12, PAGE5, MAGEB1, FOXR1, TEX14, DMRTB1, SAGE1, TSPY2, TEX19, DDX4, TDRG1, VCX3A, TDRD1, DDX43, C18orf63, DEFB123, MORC1, RBM46,
ADAD2, HORMAD1, CMTR1, ISYNA1, CST9L, HORMAD2, KASH5, TRPC5OS, CCNB3, PRR23B, RAD51AP2, GSTM3, SYNGR4, FATE1, EID3, NR6A1, FOXR2, TCAM1P, IHO1, NANOS2, INCA1, ZNF560, TUBB4B, MAGEB10, PRR19,
GGA1, KRABD1, TDRD5, DEFB119, LINC00564, HSF2BP, STRN4, KIF24, MAGEA11, NUP188, RBMXL2, RBM44, SYCE1, KCTD19, HENMT1, SLC25A31, MAGEB4, REEP6, IFT122, KDM1A, WDR62, TEX30, LINC01206, SYCP2, PRRC2A,
EXD1, PRDM7, COX6B2, PNMA6E, TOMM34, SEPTIN14, FBXO47, ANKRD31, LIN28B, KIAA1210, SUPT5H, AURKC, EZHIP, FAR2P1, WFDC6, LINC01148, DNAJC5G, DCAF8L1, SPATA22, GPR137, KDM5B, SRRM2-AS1, RHOXF2, MAEL, VCX2,
PSMA8, DCAF12L1, BTBD18, PKMYT1, RAD9B, DSCR8, GDPD4, NAA11, TESMIN, FBRS, LINC00661, ZPBP2, PPM1G, LINC01838, NPAP1, SPATA33, TUBA3D, YBX2, FOXN4, HERC5, CCDC158, COX8C, LINC00567, MAGEB3, LINC00837,
PHF7, MRGBP, BAG6, LINC01606, SAYSD1, DNAAF8, TUBA3C, STKLD1, MEX3B, SSX1, GLUD2, DPY19L2P2, SYCE3, CCDC73, ZNF473, RTL9, SLC52A3, ASB9, MEIOC, ZNF729, EPPIN, C9orf43, RPL39L, TBL2, LINC01015,
CCDC87, NUP210L, CCDC157, C2orf78, ATP8B5P, PAGE2, PLEKHG4, DPPA2, LINC02116, SLC25A3P1, SYCE2, GLB1L, SCAND3, OOSP2, SPATA8, FAM225A, SPDYA, BUD23, SHCBP1L, TSPY10, FAM9A, BOLL, SPINK2, PCSK4, PRND,
LINC00930, DNM1P46, CCDC150, LINC02367, TTC21A, TDRD10, DOT1L, FAM228A, REXO5, SENP1, LINC02901, C5orf58, MAGEA10, LEF1-AS1, GSC2, XRCC6, CATSPERG, TCP10L3, SLC6A10P, NUTM1, C16orf95, LRRC36, KDM4D, PFN4, LINC00879,
GAB4, CCHCR1, WDR87, TKTL2, SPATA31D1, HDGFL1, ZPBP, LRWD1, FBXW5, DUSP15, PRSS38, RPL10L, PIWIL1, LINC01947, AGBL5, DBF4B, GTSF1, MAGEB16, C1orf167, HSF5, MARCHF10, LINC02076, MARCHF11, LINC00654, DNAH8,
MYADML, CCDC42, DRC10, TMEM239, SRRT, RAD17, ANKRD30BL, BRD8, RUVBL2, TDRD9, LINC00477, ZMYND10, FNDC11, PRM1, IFI27L1, IZUMO4, TSPY1, XAGE5, PHF8, C16orf90, SPESP1, DRC5, CBX2, REDIC1, LDHAL6B
